Organism: Homo sapiens
Source: ChEA3 tissue library, pancreas
Content: genes co-expressed with the factor in samples of this tissue

Co-expressed genes (300):
EPOP, SIX1, GART, CYB5B, DLX4, EREG, COLGALT1, NOB1, ZNF217, NT5E, FAM86JP, COL6A4P1, CDC25B, NDC1, MCIDAS, DLX1, TUFM, GEMIN5, SLC38A2, TFAP2A, ICAM5, BZW2, OTX1, UCK2, SIX4,
ULBP3, EFTUD2, DHX33, ECT2, LAS1L, PAICS, ZNF280A, MCM6, GPSM2, CHEK2, DHFR, NUP155, NUF2, RAET1K, MCCC2, C1QL4, DTL, SPRY4, GABRD, GMPS, RP11-312J18.5, SHCBP1, GTF2H3, CDCA7, RFWD3,
PHLDA1, RUMY3, ENTR1, ATIC, LMNB2, CIT, SRPK1, KIF2C, KMT5A, DUXAP8, SEMA3A, XPO5, IL27RA, NOLC1, GPAT3, GNL3LP1, NLN, HNRNPA1P10, UHRF1, WDR75, HOXB9, RP11-575G13.2, HTR6, RRP1B, MTHFD1,
SMS, ANKRD27, P2RX5, FEZ2, OSR1, INTS13, ADAM11, DNAAF5, NOC3L, PARPBP, WDHD1, HASPIN, EEF1A1P4, IGF2BP3, RUMY1, TAF4B, HEATR1, AHCY, TRIP13, CKAP5, ASPM, CASTOR1, NCAPG, ISM2, EME1,
PRMT3, KIF14, SMC4, SMURF2, ERFE, FMNL2, CDCA2, RAP2B, UTP14A, WDR4, ZMYM1, FOXD2, RP11-573D15.1, DKC1, PLK4, NEMP1, TTK, CSPG5, NPAS1, PCOLCE2, LMNB1, HOXB8, DLGAP5, SPACDR, CCNA2,
PPAT, DARS2, MOK, RP11-761N21.2, ZP3, NCAPD3, PPM1G, RTTN, PFAS, NKRF, ACOT7, NEMP2, CGREF1, NPM1, RP11-550F7.1, STIL, MRPS27, NCAPD2, HMMR, BUB1, RP11-864G5.1, UAP1, TP63, USP10, RHEBL1,
RNF182, TCFL5, SLC7A5P1, PRR11, NUP160, UTP4, ADARB1, EPHX4, ALDH4A1, MCTS2, NCAPG2, DENND10P1, SLC5A3, NF2, POLR1B, DNTTIP1, FASTKD4, MRPL30, CSE1L, PYGB, RFC2, KIF11, ARF6, RACK1, NDC80,
NUSAP1, ERCC1, ABC13-48559800H2.1, CDC25A, ERCC6L, EEF1A1P16, HOXA11, BUB1B, PRDM8, KIF18A, MCM7, EXOSC2, NMT2, SEMA3C, IL12A, LRPPRC, KIF20B, WDR3, BCL2L12, C5orf34, MASTL, MSH2, SH3TC2, CBY2, GEMIN4,
CDCA7L, SIGMAR1, ZW10, RFC3, KIF20A, SF3B3, CCNE1, SHC1, MCM10, DESI2, POLQ, DEPDC1, HJURP, RUMY4, SAE1, EEF1E1P1, ANKRD34B, AC012512.1, SLC25A15, IPO11, RYK, FIGNL1, AC083899.3, IMMT, GINS1,
NCAPH, USP39, DKKL1, TMEM185B, GOLGA8H, ANAPC1, TWNK, SLC16A1, PYGL, CKAP2, BCAR3, PLBD1, NEK2, CDC25C, SLC39A10, CCT4, LOC102724560, SPDYE12, ZNF887P, DSCC1, RP11-545J16.1, AIFM1, CALB2, CDC23, THOC3,
MND1, AC018641.7, ERI1, SHMT1, TICRR, TOPBP1, RUVBL1, RAD54L, CAD, CDCA4, GLO1, KPNA4, RSPO4, CKAP2L, MRPS6, MTCYBP21, ARL4C, CHEK1, ORC1, CTB-52I2.4, UBQLN4, PTX3, TMPO, EXO1, GINS4,
WARS1, BTN2A3P, YBX1P1, ERRFI1, PDCD11, ZIC5, SSR4P1, SBK3, TEX19, MRPL37, SCARB1, IGF2BP2, FSD1, HCN2, RUVBL2, MCM2, PMPCA, WDR36, SPTLC1P1, CUBN, AURKA, AUNIP, SKP2, LSM12, POLD2

Transcription factor: MYC (MYC proto-oncogene, bHLH transcription factor)
